Organism: Homo sapiens
Source: Enrichr library Rummagene signatures
Set type: gene sets mined from supplementary tables of open-access papers
Resource: https://rummagene.com/

Labelled up (280):
ABHD4 ABLIM1 ADAD1 ADM ADRB1 AGPAT5 AK4 AK4P3 ALDOA ALDOC ALKBH5 ANKRD28 ANKRD37 ANKZF1 ASPRV1 ATP7A ATXN1 BCKDHA BICDL2 BNIP3 BNIP3L CCDC163 CCNG1 CCNG2 CD109
CD72 CDK19 CDRT4 CFAP251 CHD2 CHURC1-FNTB CLN6 CMC1 COL27A1 COX17 CRYBG3 CXCR4 D2HGDH DARS1 DBP DDIT3 DDIT4 DHRS13 DHX40 DNAJB9 DPCD DUSP3 DYNLT2 EFEMP2 EFHC1
EGLN1 EGLN3 ENO1 ENO2 EPM2AIP1 EPS8L2 ERGIC1 ERO1A ERO1B EVI2B FAM117B FAM13A FAM162A FAM8A1 FBXL14 FBXO32 FCGR2A FCGR2B FCGR2C FEM1C FNTB FOSL2 FOXO3 FZD2 FZD3
GBE1 GGA2 GIMAP1 GNA15 GNRH1 GPI GPR137B GPR146 GPR153 GPR155 GPR160 GPR183 H2AC25 H2AC4 H2AC8 HBP1 HDAC5 HDHD5 HECW1 HIC1 HILPDA HK2 HNRNPD HOOK3 HPCAL1
HSPA13 IFT172 IGF1R IGFBP2 ING2 ING4 INSIG2 IPMK IRF2BP2 JUN KAZN KDM3A KDM4B KDM4C KDM5B KDM7A KISS1R KIZ KLHL24 LARP1B LAYN LDHA LGALS8 LOXL1 MGAT1
MIF MKNK2 MLLT3 MNDA MNMIP1 MNT MPI MTFP1 MXI1 MYO9A N4BP2L2 NAIF1 NARF NBR1 NCKIPSD NCLN NDRG1 NFIL3 NOL12 NPHP3 NPHP4 NR2F2 NSUN6 OFD1 OTUD7A
OXSM P4HA1 P4HA2 PAIP2B PAN2 PDE4D PDK1 PER1 PFKFB3 PFKFB4 PFKP PGAM1 PGAM4 PGK1 PGM1 PGM2L1 PGM3 PHF21A PIK3IP1 PIK3R6 PIPOX PKM PLAG1 PLCD1 PLEKHA8
PLEKHA8P1 PLEKHH2 PLIN2 PLOD3 PLPP5 PNRC1 POFUT4 PPFIA4 PPP1R13L PPP1R15A PPP1R3B PPP1R3E PRKAR1A PRSS53 PSIP1 PYHIN1 RAB20 RAPGEF4 RASSF7 RBBP6 RBPJ RGS1 RHOBTB3 RIMKLA RLF
RNASET2 RNF130 RNMT RPL7 RPS24 RXRA SAP30 SCML4 SDK2 SEC24D SFXN3 SIRT4 SLC15A2 SLC16A3 SLC26A1 SLC2A13 SLC2A14 SLC2A3 SLC35E3 SLC43A3 SNAPC3 SPP1 STAMBPL1 SYCP3 SYK
SYVN1 TAF9B TCAF2 TCAF2C TCP11L2 TGFB2 TGIF1 TIMD4 TLE1 TMEM45A TMEM59 TMEM63A TMEM9 TMF1 TNFRSF10A TNFRSF10B TNFRSF10C TNFRSF10D TNS1 TPI1 TPM2 TRIT1 TSPYL2 TTC3 TTC9C
UAP1L1 UNC5CL USP53 VEGFA VEGFB VGLL4 VLDLR WDR19 WDR26 WDR54 WDR73 WHRN WSB1 YEATS2 YPEL1 YPEL2 YPEL3 ZBTB1 ZBTB44 ZC3H6 ZC3HAV1L ZEB2 ZFP36L2 ZMYM2 ZMYND10
ZNF292 ZNF395 ZNF653 ZNF654 ZNF821

Set: PMC6232835-Table 1.XLSX-Hypo 16 up-Unnamed 1
Study: PMC6232835
